GO term: regulation of circadian sleep/wake cycle, sleep
Species: Mus musculus
Database: Gene Ontology annotations
Description: Any process that modulates the frequency, rate or extent of sleep; a readily reversible state of reduced awareness and metabolic activity that occurs periodically in many animals.
Identifier: GO:0045187
Synonyms: regulation of sleep
Parent terms: is a regulation of circadian sleep/wake cycle
Regulates: regulates circadian sleep/wake cycle, sleep
Child terms with annotated genes: regulation of circadian sleep/wake cycle, REM sleep (9); negative regulation of circadian sleep/wake cycle, sleep (7); regulation of circadian sleep/wake cycle, non-REM sleep (18); positive regulation of circadian sleep/wake cycle, sleep (14)
Aspect: biological process
Evidence codes: IBA biological aspect of ancestor; IDA direct assay; IEA electronic annotation; IMP mutant phenotype; ISO sequence orthology; ISS sequence or structural similarity

Genes annotated directly (9):
- Per3 (period circadian clock 3): involved in, IMP PMID:21957163; ISS; IEA; ISO
- Cort (cortistatin): involved in, ISO
- Drd3 (dopamine receptor D3): involved in, ISO
- Ada (adenosine deaminase): involved in, IBA
- Adrb1 (adrenergic receptor, beta 1): involved in, IMP PMID:25083013; IEA; ISO
- Nmu (neuromedin U): involved in, ISO; IEA
- Csf2 (colony stimulating factor 2 (granulocyte-macrophage)): involved in, ISO
- Fxr1 (FMR1 autosomal homolog 1): involved in, IMP PMID:32893934
- Ptgds (prostaglandin D2 synthase (brain)): involved in, IDA PMID:10781097

Further genes annotated to more specific terms (24):
Adora1, Adora2a, Alb, Cartpt, Casp1, Chrnb2, Drd1, Drd2, Ghrh, Ghrhr, Ghrl, Grin2b, Il6, Kcna2, Mtnr1b, Opn4, Parp1, Pmch, Ptger1, Ptger2, Ptger3, Ptger4, Uts2, Uts2r
